FOXE1 (forkhead box E1)
Homo sapiens, ChEA3 tissue library, retina

Content: genes co-expressed with the factor in samples of this tissue

Co-expressed genes (300):
HRCT1, FOXL2, GJD3, SYNC, KCNN4, CSPG4P13, IQCJ-SCHIP1, RP11-550F7.1, RP11-77K12.1, GLIS1, MEGF6, LMO7, PRR5L, P2RX6P, WNT10B, FAM20C, RP11-761N21.2, AC234582.2, ARTN, TPM2, ALG1L6P, AC129492.1, HTR1D, LMNA, HSPB1P1,
SIM2, RP11-101E5.7, KCNK2, PRPS1, RARG, GDF6, CAVIN1, DENND10P1, DOK1, RPS6KA2, RP11-101E3.5, CIMAP1C, FN1, ETHE1, FOXA1, DAMA-236L13.20, MYO18A, KCNIP3, PSMD4P1, ERCC6, DYSF, KRT8P47, AC096582.9, RP11-261C10.7, MYOF,
AC003006.7, MMP2, CBR3, CTD-2583A14.9, PRR16, ANKRD63, MSMP, GS1-44D20.1, TGFB1I1, TPM1, HEXIM1, FTH1P15, S100A16, ITGA5, FOXS1, DSTN, LPCAT2, CCDC190, CSPG4, SIX1, TAGLN2P1, ITGB5, CALHM2, MTX1LP, TM4SF1,
PTGES3L-AARSD1, DLX5, HSD17B1P1, CKS1BP3, BANK1, CIMAP1B, GAS6, RP11-603B24.2, KRT81, OLFML2A, AL928654.7, SPOCK1, RASL11A, PCED1B, CYP2F2P, CSRP1, VCL, RP11-989E6.13, CBR1, PDLIM7, NGF, CTXN1, TRAM2, CAV1, ABC13-48559800H2.1,
FBN1, SH3RF1, TMEM255B, PPIAP19, EHD2, HACD2, AHRR, VCAN, NBPF7P, MSRB3, LOC440461, HTATSF1P2, TOR4A, KLHL5, FOXC2, TRIOBP, ZBTB45P2, FHOD1, RGS4, TBXA2R, HNRNPA1P33, CARD10, RUNX2, FAM114A1, GOLGA8G,
RP11-80H5.5, SLC9A7P1, WNT5B, CHST3, PCDHGA7, DCBLD1, TAGLN2, TRIM16, ACTN4, FLOT1, PCDHGA11, CMKLR2, PRSS23, CCDC80, CDKN2C, TLN1, FSCN1, TLX2, LXN, MAP3K14, H2BC11, DADB-127H9.10, ADAMTSL1, ADAM21, KRTAP2-2,
TPM4, CCND3, G6PD, GGN, TAGLN, AXL, TNFRSF11A, RP11-5P18.10, LIMS2, ALCAM, MICOS10P3, TAX1BP3, P2RX6, THBS1, CHRDL1, SVIL2P, HSF2BP, RP11-295K3.1, ENTPD7, ITGB1, GLTPD2, ACTB, SDC3, TMEM256-PLSCR3, RP11-540D14.8,
PYROXD2, ID3, SLC29A1, IBSP, B3GNT9, NEXN, TCAF2P1, STK17B, KRT86, IGFBP7, GALNT2, LAMC1, PPP1R9B, RHOG, CTD-2616J11.11, TK2, MEMO1P1, DAB2, CCBE1, RP11-544O24.2, RP11-10K17.3, ADAMTS12, GALNT16, SRSF9P1, TOB2P1,
PLPP4, LRP12, GBP1, CREB3L1, ALDH1B1, UGDH, BAG3, SFRP1, AP1M2, RSU1, UCN2, LOXL2, EEF1DP2, MYL9, STC2, ATOH8, EMP3, CNN2P9, CKLF-CMTM1, RRBP1, TGFBR3L, AFAP1, PDCD1LG2, RASA4DP, PLCB3,
RP11-29H23.5, ADAT3, AL358852.1, CBLN3, PACSIN3, TMEM250, CFAP119, RP11-350J20.9, SNRPEP4, RHOJ, MARVELD1, FOXD4L3, TNFRSF10D, CSF1, MSLN, FAM86DP, PVRIG2P, ARPC5, ARSJ, TBC1D2, NANS, ARL14, OPN3, ZNF890P, ZNRF2P1,
ZNF575, JSRP1, VEGFC, APBB1IP, SEC24D, RP11-108O10.8, ITGA3, FHL3, ATP10D, STX10, CTD-2545G14.7, ALDH18A1, LGALS1, IFNWP19, CCDC85B, IFNA8, MLPH, ADRA1B, PAPSS2, STEAP3, ZYX, CCN1, PPP1R14B, AC107983.4, GAS2L1,
TMOD3, NR0B1, GPATCH4, FOXD1, SHOX2, ASF1B, RASA3, MAMSTR, PMS2P10, TMEM171, SUSD5, FHL2, POLR2L, AJM1, RIN1, TP53, S100A3, MBLAC1, DYNC2I2, WNT5A, FKBP9, YBX1P2, NPY4R, PRSS36, SSC5D
